nadolol
Homo sapiens, DSigDB

Evidence: ChEMBL activity

Targets (2):
- ADRB1 (adrenoceptor beta 1)
- ADRB2 (adrenoceptor beta 2)
